# hydronephrosis

Organism: Mus musculus
Source: Alliance of Genome Resources disease annotations
Evidence codes: IEA electronic annotation

An urinary system disease that is characterized by swelling of one or both kidneys due to incomplete voiding of urine.

Associated genes (8):
- Agt (angiotensinogen): implicated via orthology, IEA based on AGT (Hsa)
- Havcr1 (hepatitis A virus cellular receptor 1): marker via orthology, IEA based on HAVCR1 (Hsa)
- Il1b (interleukin 1 beta): marker via orthology, IEA based on Il1b (Rno)
- Lcn2 (lipocalin 2): marker via orthology, IEA based on LCN2 (Hsa)
- Tbxas1 (thromboxane A synthase 1, platelet): marker via orthology, IEA based on Tbxas1 (Rno)
- Timd2 (T cell immunoglobulin and mucin domain containing 2): marker via orthology, IEA based on HAVCR1 (Hsa)
- Timd5 (T cell immunoglobulin and mucin domain containing 5): marker via orthology, IEA based on HAVCR1 (Hsa)
- Timd6 (T cell immunoglobulin and mucin domain containing 6): marker via orthology, IEA based on HAVCR1 (Hsa)

Further genes annotated to more specific terms (4):
- Tbx18 (T-box18)
- Mmp9 (matrix metallopeptidase 9)
- Bmp4 (bone morphogenetic protein 4)
- Timp1 (tissue inhibitor of metalloproteinase 1)

Identifier: DOID:11111
Synonyms: hydronephroses
Parent terms: is a urinary tract obstruction; is a kidney disease
Child terms with annotated genes: congenital anomalies of the kidney and urinary tract 2 (4)
